# autosomal dominant intellectual developmental disorder 53

Organism: Xenopus laevis
Source: Alliance of Genome Resources disease annotations
Evidence codes: IEA electronic annotation

An autosomal dominant intellectual developmental disorder that has material basis in heterozygous mutation in the CAMK2A gene on chromosome 5q32.

Associated genes (1):
- camk2a.S (calcium/calmodulin dependent protein kinase (CaM kinase) II alpha S homeolog): implicated via orthology, IEA based on CAMK2A (Hsa)

Identifier: DOID:0080228
Synonyms: autosomal dominant mental retardation 53; INTELLECTUAL DISABILITY, AUTOSOMAL DOMINANT 53; MRD53
Parent terms: is a autosomal dominant intellectual developmental disorder
